miR-760-3p
Mus musculus, TargetScan Mouse

Method: predicted from conserved seed matches in 3' UTRs; 8mer sites are usually the strongest, then 7mer-m8 and 7mer-A1

Predicted targets whose best site is 7mer-1a (65):
- H2bc3 (H2B clustered histone 3)
- Snx11 (sorting nexin 11)
- Trim2 (tripartite motif-containing 2)
- Cdk17 (cyclin dependent kinase 17)
- H2bc12 (H2B clustered histone 12)
- Rmnd5a (required for meiotic nuclear division 5 homolog A)
- Kif5a (kinesin family member 5A)
- Exoc5 (exocyst complex component 5)
- Elovl6 (ELOVL fatty acid elongase 6)
- Zfp395 (zinc finger protein 395)
- Nras (Nras proto-oncogene, GTPase)
- Clasp1 (CLIP associating protein 1)
- Rab7 (RAB7, member RAS oncogene family)
- Erp44 (endoplasmic reticulum protein 44)
- H3c6 (H3 clustered histone 6)
- Insr (insulin receptor)
- Tmem65 (transmembrane protein 65)
- Las1l (LAS1-like (S. cerevisiae))
- Slc23a1 (solute carrier family 23 (nucleobase transporters), member 1)
- Ubxn7 (UBX domain protein 7)
- Cbx5 (chromobox 5)
- Rnf217 (ring finger protein 217)
- H3c7 (H3 clustered histone 7)
- Phf20 (PHD finger protein 20)
- Rad51d (RAD51 paralog D)
- Ttll4 (tubulin tyrosine ligase-like family, member 4)
- Il13ra1 (interleukin 13 receptor, alpha 1)
- Cacna1d (calcium channel, voltage-dependent, L type, alpha 1D subunit)
- Mtmr2 (myotubularin related protein 2)
- Nap1l1 (nucleosome assembly protein 1-like 1)
- Ephb3 (Eph receptor B3)
- Tsc22d2 (TSC22 domain family, member 2)
- Vcf1 (VCP nuclear cofactor family member 1)
- Anp32a (acidic nuclear phosphoprotein 32 family member A)
- Slc34a2 (solute carrier family 34 (sodium phosphate), member 2)
- Cdca7l (cell division cycle associated 7 like)
- Eloa (elongin A)
- Atxn1l (ataxin 1-like)
- Nacc1 (nucleus accumbens associated 1, BEN and BTB (POZ) domain containing)
- Traf4 (TNF receptor associated factor 4)
- Cntnap2 (contactin associated protein-like 2)
- Hrk (harakiri, BCL2 interacting protein (contains only BH3 domain))
- D430041D05Rik (RIKEN cDNA D430041D05 gene)
- Hmgcll1 (3-hydroxymethyl-3-methylglutaryl-Coenzyme A lyase-like 1)
- H3c8 (H3 clustered histone 8)
- Atf3 (activating transcription factor 3)
- Cdh10 (cadherin 10)
- Faf2 (Fas associated factor family member 2)
- Lrrtm2 (leucine rich repeat transmembrane neuronal 2)
- Smad4 (SMAD family member 4)
- Ywhaz (tyrosine 3-monooxygenase/tryptophan 5-monooxygenase activation protein, zeta polypeptide)
- Luc7l3 (LUC7-like 3 (S. cerevisiae))
- Wdr37 (WD repeat domain 37)
- Rnf11 (ring finger protein 11)
- Elp6 (elongator acetyltransferase complex subunit 6)
- Bag4 (BCL2-associated athanogene 4)
- Kpna4 (karyopherin subunit alpha 4)
- H1f6 (H1.6 linker histone, cluster member)
- Fhip1b (FHF complex subunit HOOK interacting protein 1B)
- Pgcka1 (PDCD10 and GCKIII kinases associated 1)
- Clock (clock circadian regulator)
- Eya4 (EYA transcriptional coactivator and phosphatase 4)
- Slc39a5 (solute carrier family 39 (metal ion transporter), member 5)
- Sash1 (SAM and SH3 domain containing 1)
- Septin12 (septin 12)

Predicted targets whose best site is 7mer-m8 (141):
- 6430548M08Rik (RIKEN cDNA 6430548M08 gene)
- Acvr1b (activin A receptor, type 1B)
- Adam15 (ADAM metallopeptidase domain 15)
- Add2 (adducin 2)
- Adgrg2 (adhesion G protein-coupled receptor G2)
- Ager (advanced glycosylation end product-specific receptor)
- Ahdc1 (AT hook, DNA binding motif, containing 1)
- Armh4 (armadillo-like helical domain containing 4)
- Atad2b (ATPase family, AAA domain containing 2B)
- Atp1b2 (ATPase, Na+/K+ transporting, beta 2 polypeptide)
- Bcl2l2 (BCL2-like 2)
- Bcl7b (B cell CLL/lymphoma 7B)
- Brap (BRCA1 associated protein)
- Brd4 (bromodomain containing 4)
- Camk2a (calcium/calmodulin-dependent protein kinase II alpha)
- Casz1 (castor zinc finger 1)
- Ccdc116 (coiled-coil domain containing 116)
- Cfap65 (cilia and flagella associated protein 65)
- Chd8 (chromodomain helicase DNA binding protein 8)
- Chst11 (carbohydrate sulfotransferase 11)
- Cmpk1 (cytidine/uridine monophosphate kinase 1)
- Cntn2 (contactin 2)
- Col12a1 (collagen, type XII, alpha 1)
- Colq (collagen like tail subunit of asymmetric acetylcholinesterase)
- Cops7b (COP9 signalosome subunit 7B)
- Crtc2 (CREB regulated transcription coactivator 2)
- Cyb5b (cytochrome b5 type B)
- Cyb5d2 (cytochrome b5 domain containing 2)
- D630039A03Rik (RIKEN cDNA D630039A03 gene)
- Dele1 (DAP3 binding cell death enhancer 1)
- Dhdds (dehydrodolichyl diphosphate synthase)
- Dhx8 (DEAH-box helicase 8)
- Eif5 (eukaryotic translation initiation factor 5)
- Epha4 (Eph receptor A4)
- Ets1 (Ets proto-oncogene 1, transcription factor)
- Fbxl20 (F-box and leucine-rich repeat protein 20)
- Fbxo32 (F-box protein 32)
- Fgf1 (fibroblast growth factor 1)
- Fhip2b (FHF complex subunit HOOK interacting protein 2B)
- Foxc2 (forkhead box C2)
- Foxj3 (forkhead box J3)
- Gabpb2 (GA repeat binding protein, beta 2)
- Gatad2b (GATA zinc finger domain containing 2B)
- Gdi2 (GDP dissociation inhibitor 2)
- Gjc1 (gap junction protein, gamma 1)
- Gmeb1 (glucocorticoid modulatory element binding protein 1)
- Gsdma (gasdermin A)
- H13 (histocompatibility 13)
- H2ac6 (H2A clustered histone 6)
- H3c11 (H3 clustered histone 11)
- Hoxa6 (homeobox A6)
- Hspa12a (heat shock protein family A (Hsp70) member 12A)
- Hyou1 (hypoxia up-regulated 1)
- Igdcc3 (immunoglobulin superfamily, DCC subclass, member 3)
- Il1rapl1 (interleukin 1 receptor accessory protein-like 1)
- Insyn1 (inhibitory synaptic factor 1)
- Ints3 (integrator complex subunit 3)
- Itga9 (integrin alpha 9)
- Kcnmb4 (potassium large conductance calcium-activated channel, subfamily M, beta member 4)
- Kctd4 (potassium channel tetramerisation domain containing 4)
- Kdm4a (lysine (K)-specific demethylase 4A)
- Lin52 (lin-52 DREAM MuvB core complex component)
- Lingo2 (leucine rich repeat and Ig domain containing 2)
- Lmnb1 (lamin B1)
- Lmnb2 (lamin B2)
- Lpp (LIM domain containing preferred translocation partner in lipoma)
- Lsm12 (LSM12 homolog)
- Lyl1 (lymphoblastomic leukemia 1)
- Map2k1 (mitogen-activated protein kinase kinase 1)
- Mapk1ip1l (mitogen-activated protein kinase 1 interacting protein 1-like)
- Megf11 (multiple EGF-like-domains 11)
- Mgat5 (mannoside acetylglucosaminyltransferase 5)
- Micu1 (mitochondrial calcium uptake 1)
- Mlst8 (MTOR associated protein, LST8 homolog (S. cerevisiae))
- Msi1 (musashi RNA-binding protein 1)
- Mtf1 (metal response element binding transcription factor 1)
- Mustn1 (musculoskeletal, embryonic nuclear protein 1)
- Naa50 (N(alpha)-acetyltransferase 50, NatE catalytic subunit)
- Ncald (neurocalcin delta)
- Npcd (neuronal pentraxin chromo domain)
- Nptxr (neuronal pentraxin receptor)
- Ntn3 (netrin 3)
- Nucleolin (nucleolin multifunctional protein)
- Oprl1 (opioid receptor-like 1)
- P3h2 (prolyl 3-hydroxylase 2)
- Pak3 (p21 (RAC1) activated kinase 3)
- Pak4 (p21 (RAC1) activated kinase 4)
- Pard6b (par-6 family cell polarity regulator beta)
- Pdha1 (pyruvate dehydrogenase E1 alpha 1)
- Pex11a (peroxisomal biogenesis factor 11 alpha)
- Phc2 (polyhomeotic 2)
- Plch2 (phospholipase C, eta 2)
- Plekhm1 (pleckstrin homology and RUN domain containing M1)
- Pogk (pogo transposable element with KRAB domain)
- Prelid3b (PRELI domain containing 3B)
- Prkab2 (protein kinase, AMP-activated, beta 2 non-catalytic subunit)
- Prom2 (prominin 2)
- Pskh1 (protein serine kinase H1)
- Psmf1 (proteasome (prosome, macropain) inhibitor subunit 1)
- Pum1 (pumilio RNA-binding family member 1)
- Pym1 (PYM homolog 1, exon junction complex associated factor)
- Raver1 (ribonucleoprotein, PTB-binding 1)
- Rbm19 (RNA binding motif protein 19)
- Retreg3 (reticulophagy regulator family member 3)
- Rffl (ring finger and FYVE like domain containing protein)
- Rnf115 (ring finger protein 115)
- Scarf2 (scavenger receptor class F, member 2)
- Scyl2 (SCY1-like 2 (S. cerevisiae))
- Sdc3 (syndecan 3)
- Sema5a (sema domain, seven thrombospondin repeats (type 1 and type 1-like), transmembrane domain (TM) and short cytoplasmic domain, (semaphorin) 5A)
- Senp2 (SUMO/sentrin specific peptidase 2)
- Sesn2 (sestrin 2)
- Shisa4 (shisa family member 4)
- Shmt2 (serine hydroxymethyltransferase 2 (mitochondrial))
- Slc1a2 (solute carrier family 1 (glial high affinity glutamate transporter), member 2)
- Slc26a9 (solute carrier family 26, member 9)
- Slc27a4 (solute carrier family 27 (fatty acid transporter), member 4)
- Slc6a1 (solute carrier family 6 (neurotransmitter transporter, GABA), member 1)
- Smarce1 (SWI/SNF related BAF chromatin remodeling complex subunit E1)
- Smg6 (SMG6 nonsense mediated mRNA decay factor)
- Snn (stannin)
- Snx21 (sorting nexin family member 21)
- Spop (speckle-type BTB/POZ protein)
- Ssc4d (scavenger receptor cysteine rich family, 4 domains)
- St6galnac6 (ST6 (alpha-N-acetyl-neuraminyl-2,3-beta-galactosyl-1,3)-N-acetylgalactosaminide alpha-2,6-sialyltransferase 6)
- Sting1 (stimulator of interferon response cGAMP interactor 1)
- Tbc1d20 (TBC1 domain family, member 20)
- Tbc1d24 (TBC1 domain family, member 24)
- Tbkbp1 (TBK1 binding protein 1)
- Tgfb1 (transforming growth factor, beta 1)
- Timp2 (tissue inhibitor of metalloproteinase 2)
- Tmem54 (transmembrane protein 54)
- Tmem94 (transmembrane protein 94)
- Tomm40l (translocase of outer mitochondrial membrane 40-like)
- Ubald1 (UBA-like domain containing 1)
- Ubn2 (ubinuclein 2)
- Ubr4 (ubiquitin protein ligase E3 component n-recognin 4)
- Ubxn2b (UBX domain protein 2B)
- Wasf2 (WASP family, member 2)
- Zfp609 (zinc finger protein 609)
- Zhx3 (zinc fingers and homeoboxes 3)

Predicted targets whose best site is 8mer (333):
Wnt4, Klhl34, Garem1, Bet1l, Ybey, H2ac1, Isy1, Slc22a23, Tm9sf4, Otud7a, Zbtb16, Slc6a12, Dlg2, Ccdc167, B3galt5, Fiz1, Dapk3, Cdk5r1, Epb41l3, Fbxw2, Grm2, Dkk3, Cyb5r1, H2ac12, Ikzf3,
Rassf1, Stimate, Gpatch8, H2ac15, Kctd5, Kcna6, Rasal1, Lrp10, Dennd3, Twf1, Arhgap4, Phtf2, Sncb, Kmt2d, Hnrnpa1, Atf7, Gucy2f, Rufy2, Pacsin1, Tmem150a, Gm9966, Fbxl3, Etnk2, Rtl6, Snx30,
Arhgap26, Usp54, Slc25a34, Tnip2, Slco3a1, Rps6ka3, Nucks1, Adgrg6, Fzd5, Ube2l6, Zdhhc9, Il22ra1, H2bc11, Sp8, Kcnj3, H2ac13, Soat1, Tmem201, H2bc15, Rapgef1, Smtnl2, Klf12, Rab27a, Chrnb2, Sugp2,
Necap1, H2bc14, Ankrd11, Lgi4, H2bc6, Pygo2, 2810459M11Rik, Hmgcr, Ugt8a, H2bc9, Ngf, Niban1, Tuft1, Lhx6, Egr1, Mroh2a, Kcnk5, Slc11a2, Rgs8, H2bw2, Nedd8, Golga7, Plekha6, Exd2, Ppp1r18,
Shcbp1, Lhfpl4, Zbtb37, Dock4, Adcy9, Pip4k2b, H3c4, Atl1, Ide, Emp2, Lrfn4, Qtman, Cyb5d1, Ngfr, Arc, Sptbn4, Cdhr3, Tsc22d3, Pm20d1, H1f4, Rab3d, Ociad2, Gmeb2, Tmem184b, Ntn5,
Dgki, Surf2, Cfap276, Dgkg, Rasl10b, St3gal1, Ntrk2, Zswim6, Sp2, AI467606, Scn5a, Plxna4, Sh2d4a, H1f3, Stx8, Scyl1, Serpina3m, Slc7a11, Bclaf1, Gpd1l, Plekho1, Sesn3, Disp3, Nutf2, Gm45837,
Fam171a1, Nrg2, Sned1, H1f5, Cdh6, Mex3a, Kcnb1, Tmem79, Pom121, Rnps1, Cacna1i, Dcun1d5, Galnt17, Stn1, Slc25a40, Syn3, H2ac25, H3c1, Tmem150c, Git1, Actr1b, Dpcd, Pcm1, Mapt, Tmem164,
Pacs2, Bag1, Plcd4, Clba1, Lingo1, H3c13, Arid5a, Phldb1, Med23, Bmal1, Nr1i3, Impa2, Stx6, H2bc8, Tmem183a, Ptpa, Mturn, Arhgef39, Zyx, Ubox5, Dlgap1, Zmiz1, Dnmt3b, Llgl2, Myo18b,
H1f1, Ttc5, Hpse2, H2ac23, Fgf23, Tnip1, H3c15, H2ac10, Steap3, Pip4k2c, Rassf3, H2ac4, Hibadh, Pheta2, Polr3e, Lmx1b, Kcnc4, Clip2, Rims4, Ephb2, Lsamp, Cox15, Trp73, Dvl2, Vwa8,
Ccbe1, Bub3, Txnip, Prr14l, Casp3, Tfap4, Ubiad1, Tubb3, Cdr2l, Zzef1, Zdhhc21, Trp53bp1, Epb41, Entrep2, H2bc22, Gne, Nfib, Cdk6, Iffo2, Htr4, H2ac11, H3c14, H2ac18, Sec24c, Fgd4,
Rrp1b, Lhx4, Ap3s2, Endou, Cend1, Camk2g, Strbp, H2ac8, Lzts2, Phb2, Dynlt1a, Acaca, Ccdc120, Shank1, Ano3, St8sia5, H3c2, Clk3, Clcn5, Heg1, Sftpb, H2ac19, Cd300lg, Rpp14, Nup214,
H2bc7, Adpgk, Crk, Klf16, Asb16, Abcc3, Cdx2, Asb18, Syt2, H1f2, Rnps1-ps, Piga, Adgrb1, Gcgr, Zbtb8os, Tnfaip2, Zdbf2, Csnk2a1, Heyl, Nnmt, Wdr20, Phospho1, Adora1, Cstf2, Aldh1a3,
Cdh5, Pnkd, Dpp6, Lamc3, Slc20a1, Erg28, Plcb2, Slc25a53, H2bc27, Qrfp, Cspg4, Arhgap1, Lst1, H3c10, Fam170b, Dtx4, Klhl29, Mtmr7, Nmi, Adam12, Dtnb, H2ac7, Hes7, Zdhhc19, Flrt1,
Slc1a5, Slc25a16, Lifr, Atrn, Cog2, H2ac24, Mier2, Cyp4f17
